# blastomere

Organism: Danio rerio
Source: ZFIN single-gene phenotypes, by affected structure or process
Aspect: zebrafish anatomy

Cell that arises during cleavage and is partially cleaved, and located at the blastodisc margin prior to collectively forming the yolk syncytial layer (YSL) in the midblastula.

Genes whose perturbation gives this phenotype (36):
- rab25b (RAB25, member RAS oncogene family b): (morphology) rab25b<uot11/uot11> ZDB-PUB-210324-8
- linc.terminator: (detached from yolk) y1Tg + MO1-linc.terminator + MO2-linc.terminator ZDB-PUB-170214-207
- flot2a (flotillin 2a): (organization quality) AB + MO3-flot2a ZDB-PUB-170223-1
- hwa (huluwa): (plasma membrane absent) hwa<tsu01sm> ZDB-PUB-181127-52; (nucleus absent) hwa<tsu01sm> ZDB-PUB-181127-52
- ikbkb (inhibitor of nuclear factor kappa B kinase subunit beta): (cleavage furrow blurry) ikbkb<sq302/sq302> ZDB-PUB-170817-11
- igf2bp3 (insulin like growth factor 2 mRNA binding protein 3): (cleavage furrow decreased amount) igf2bp3<hza57/hza57> (AB) ZDB-PUB-200305-5; (cellular adhesivity) igf2bp3<hza57/hza57> (AB) ZDB-PUB-200305-5; (decreased amount) igf2bp3<ws001/ws001> (TU) ZDB-PUB-210703-41; 8 more
- dchs1b (dachsous cadherin-related 1b): (size) dchs1b<fh275/fh275> ZDB-PUB-150711-1; (cleavage furrow mislocalised radially) dchs1b<fh275/fh275>; stl351Tg ZDB-PUB-180509-28; (increased variability of size) dchs1b<fh275/fh275> ZDB-PUB-150711-1
- cd248b (CD248 molecule, endosialin b): (cell migration decreased process quality) AB + MO1-cd248b ZDB-PUB-190828-7; (filamentous actin mislocalised) AB + MO1-cd248b ZDB-PUB-190828-7; (decreased size) AB + MO1-cd248b ZDB-PUB-190828-7; 1 more
- mid1ip1l (MID1 interacting protein 1, like): (vesicle increased amount) mid1ip1l<t9792/t9792> ZDB-PUB-160312-8; (cleavage furrow absent) mid1ip1l<uw39/uw39> ZDB-PUB-160312-8; (cleavage furrow morphology) mid1ip1l<t9792/t9792>; e114Tg ZDB-PUB-160312-8; 22 more
- vwa8 (von Willebrand factor A domain containing 8): (necrotic) AB + MO1-vwa8 ZDB-PUB-211022-18
- nebel: (ribonucleoprotein granule position) nebel<t23/+> (AB) ZDB-PUB-180418-2; (release of sequestered calcium ion into cytosol process quality) nebel<t23/+>; stl351Tg (AB) ZDB-PUB-180418-2; (cleavage furrow absent) nebel<t23/+> (AB) ZDB-PUB-180418-2; 11 more
- kdm2aa (lysine demethylase 2A a): (asymmetrical) kdm2aa<sa9360/sa9360> ZDB-PUB-170815-1
- depdc1b (DEP domain containing 1B): (shape) WT + MO1-depdc1b ZDB-PUB-141203-28
- piwil2 (piwi-like RNA-mediated gene silencing 2): (increased amount) AB + MO1-piwil2 ZDB-PUB-110609-33
- tmi: (cleavage furrow absent) tmi<p4anua> ZDB-PUB-130605-11
- birc5b (baculoviral IAP repeat containing 5b): (cleavage furrow absent) birc5b<p1aiue> ZDB-PUB-130605-11; (P granule decreased size) birc5b<p1aiue> ZDB-PUB-130605-11; (cortical microtubule cytoskeleton disorganized) birc5b<p1aiue> ZDB-PUB-130605-11; 6 more
- ptbp1a (polypyrimidine tract binding protein 1a): (microtubule disorganized) ptbp1a<p50ada> ZDB-PUB-090814-10
- pcgf1 (polycomb group ring finger 1): (decreased amount) pcgf1<ul1/ul1> (TU) ZDB-PUB-160722-2
- rab25a (RAB25, member RAS oncogene family a): (morphology) rab25a<uot10/uot10> ZDB-PUB-210324-8; (morphology) rab25a<uot9/uot9> ZDB-PUB-210324-8
- alkbh4 (alkB homolog 4, lysine demethylase): (absent) alkbh4<tsu20/tsu20> ZDB-PUB-170920-7
- mcm3l (MCM3 minichromosome maintenance deficient 3 (S. cerevisiae), like): (anucleate) mcm3l<p10umal/p10umal> ZDB-PUB-200422-61; (nucleus fragmented) mcm3l<p10umal/p10umal> ZDB-PUB-200422-61
- appb (amyloid beta precursor protein b): (cell projection structure) appb<zf3355/zf3355> (AB) ZDB-PUB-200625-3
- zfyve26 (zinc finger, FYVE domain containing 26): (has extra parts of type blastomere nucleus) zfyve26<p96re> ZDB-PUB-140627-5
- stat3 (signal transducer and activator of transcription 3 (acute-phase response factor)): (decreased amount) stat3<stl27/stl27> ZDB-PUB-170222-3
- dync1li2 (dynein, cytoplasmic 1, light intermediate chain 2): (deformed) TU + MO2-dync1li2 ZDB-PUB-161224-20; (increased size) TU + MO2-dync1li2 ZDB-PUB-161224-20
- bmb (brambleberry): (karyomere morphology) bmb<p22atuz/p22atuz> (TL) ZDB-PUB-120807-41; (karyomere increased amount) bmb<p22atuz/p22atuz> (TL) ZDB-PUB-120807-41; (karyomere life span) bmb<p22atuz/p22atuz> (TL) ZDB-PUB-120807-41; 1 more
- slbp2 (stem-loop binding protein 2): (nucleus morphology) slbp2<zf2220/zf2220> ZDB-PUB-180907-3
- irag2 (inositol 1,4,5-triphosphate receptor associated 2): (female pronucleus misaligned with blastomere aster) lrmp<t1497/t1497> ZDB-PUB-120503-1; (female pronucleus movement quality) lrmp<t1497/t1497> ZDB-PUB-120503-1; (centrosome detached from blastomere male pronucleus) lrmp<t1497/t1497> ZDB-PUB-120503-1
- mxp: (nucleus fragmented) mxp<p09batl/p09batl> ZDB-PUB-200422-61
- tubg1 (tubulin, gamma 1): (has extra parts of type blastomere nucleus) WT + MO1-tubg1 ZDB-PUB-181115-8; (gamma-tubulin small complex absent) WT + MO1-tubg1 ZDB-PUB-181115-8; (apoptotic process increased occurrence) WT + MO1-tubg1 ZDB-PUB-181115-8; 3 more
- kif5ba (kinesin family member 5B, a): (cleavage furrow absent) kif5ba<ae12/ae12> (AB) ZDB-PUB-150809-7; (cleavage furrow absent) kif5ba<ae11/ae11> (AB) ZDB-PUB-150809-7; (cleavage furrow absent) kif5ba<ae11/+>; kif5ba<ae12/+> (AB) ZDB-PUB-150809-7
- ipo8 (importin 8): (absent) ipo8<idv8/idv8> (TU) ZDB-PUB-231206-4; (absent) ipo8<idv8/+> (TU) ZDB-PUB-231206-4; (loose) ipo8<idv8/idv8> (TU) ZDB-PUB-231206-4; 1 more
- nanog (nanog homeobox): (displaced to blastoderm dorsal region) TU + MO2-nanog ZDB-PUB-120326-3; (displaced to blastoderm dorsal region) TU + MO1-nanog ZDB-PUB-120326-3
- ybx1 (Y box binding protein 1): (nuclear pore absent) ybx1<tsu3d5i/+> (TU) ZDB-PUB-180824-2; (nucleus broken) ybx1<tsu3d5i/+> (TU) ZDB-PUB-180824-2; (RNA localization delayed) ybx1<sa42/+> ZDB-PUB-130919-1; 4 more
- aurkb (aurora kinase B): (germ plasm mislocalised) aurkb<p63cd/p63cd> (AB) ZDB-PUB-090629-17
- sass6 (SAS-6 centriolar assembly protein): (decreased amount) sass6<p37mfa/+> (AB/TU) ZDB-PUB-071029-7; (size) sass6<p37mfa/+> (AB/TU) ZDB-PUB-071029-7; (centrosome decreased amount) sass6<p37mfa/+> (AB/TU) ZDB-PUB-071029-7; 1 more

Further genes annotated to more specific terms (4):
- hs2st1a (heparan sulfate 2-O-sulfotransferase 1a)
- cacnb4a (calcium voltage-gated channel auxiliary subunit beta 4a)
- cacnb4b (calcium voltage-gated channel auxiliary subunit beta 4b)
- pou5f3 (POU domain, class 5, transcription factor 3)

Identifier: ZFA:0000093
Synonyms: blastomeres
Parent terms: is a cell; part of blastodisc
Child terms with annotated genes: marginal blastomere (4); deep blastomere (1)
